Organism: Rattus norvegicus
Source: MSigDB C2, Enrichment Map gene sets
Note: members projected from human orthologs

Genes (56):
- Abca3 (ATP binding cassette subfamily A member 3)
- Anp32a (acidic nuclear phosphoprotein 32 family member A)
- Ap1b1 (adaptor related protein complex 1 subunit beta 1)
- Apbb1 (amyloid beta precursor protein binding family B member 1)
- Atp5pf (ATP synthase peripheral stalk subunit F6)
- Axin2 (axin 2)
- Brca1 (BRCA1, DNA repair associated)
- C3 (complement C3)
- Calcoco1 (calcium binding and coiled coil domain 1)
- Ccnd1 (cyclin D1)
- Cd82 (Cd82 molecule)
- Cebpb (CCAAT/enhancer binding protein beta)
- Chuk (component of inhibitor of nuclear factor kappa B kinase complex)
- Col18a1 (collagen type XVIII alpha 1 chain)
- Ctsd (cathepsin D)
- Dscam (DS cell adhesion molecule)
- Ebag9 (estrogen receptor binding site associated antigen 9)
- Esr1 (estrogen receptor 1)
- Esr2 (estrogen receptor 2)
- Hdac1 (histone deacetylase 1)
- Hdac4 (histone deacetylase 4)
- Hsf2 (heat shock transcription factor 2)
- Jun (Jun proto-oncogene, AP-1 transcription factor subunit)
- Lcor (ligand dependent nuclear receptor corepressor)
- Lmo4 (LIM domain only 4)
- Med1 (mediator complex subunit 1)
- Mpg (N-methylpurine-DNA glycosylase)
- Mta1 (metastasis associated 1)
- Myc (MYC proto-oncogene, bHLH transcription factor)
- Ncoa1 (nuclear receptor coactivator 1)
- Ncoa2 (nuclear receptor coactivator 2)
- Ncoa3 (nuclear receptor coactivator 3)
- Ncoa7 (nuclear receptor coactivator 7)
- Ncor2 (nuclear receptor co-repressor 2)
- Ndufv3 (NADH:ubiquinone oxidoreductase subunit V3)
- Nedd8 (NEDD8 ubiquitin like modifier)
- Nr0b1 (nuclear receptor subfamily 0, group B, member 1)
- Nr0b2 (nuclear receptor subfamily 0, group B, member 2)
- Nrip1 (nuclear receptor interacting protein 1)
- Pcna (proliferating cell nuclear antigen)
- Pdia2 (protein disulfide isomerase family A, member 2)
- Pgr (progesterone receptor)
- Phb2 (prohibitin 2)
- Pou4f2 (POU class 4 homeobox 2)
- Prdm15 (PR/SET domain 15)
- Prl (prolactin)
- Safb (scaffold attachment factor B)
- Setsip (SET like protein)
- Smad4 (SMAD family member 4)
- Sod1 (superoxide dismutase 1)
- Sra1 (steroid receptor RNA activator 1)
- Stat5a (signal transducer and activator of transcription 5A)
- Tff1 (trefoil factor 1)
- Uba3 (ubiquitin-like modifier activating enzyme 3)
- Ube2m (ubiquitin-conjugating enzyme E2M)
- Xbp1 (X-box binding protein 1)

Pathway: PID_ERA_GENOMIC_PATHWAY
